ATP biosynthetic process (GO:0006754)
Drosophila melanogaster, FlyEnrichr library GO Biological Process GeneRIF

Set type: genes linked to the term through PubMed papers that mention both

Genes (9):
- pix (pixie)
- AMPKalpha (AMP-activated protein kinase alpha subunit)
- Blm (Bloom syndrome helicase)
- Nrx-1 (Neurexin 1)
- Mdr49 (Multi drug resistance 49)
- scrib (scribble)
- Mdr65 (Multi drug resistance 65)
- Hsp22 (Heat shock protein 22)
- Mdr50 (Multi drug resistance 50)
